Phosphate 3082
Homo sapiens, Enrichr library UK Biobank GWAS v1

Set type: genes mapped to variants associated with a trait
Resource: https://www.ukbiobank.ac.uk/tag/gwas/

Genes (411):
ABCB9, ABCC4, ABCG5, ACTBL2, ACTR3B, ADGRA3, ADGRL2, ADGRL3, ADGRL4, AFG2A, AGBL4, ALCAM, ALK, AMD1, ANK2, ANKIB1, ANO10, ANP32B, APP, ARHGAP11A, ARHGAP15, ARHGAP25, ARHGAP6, ASIC2, ATG5,
ATP9A, ATXN7L3B, AUH, BASP1, BCOR, BMP4, BOD1L1, BTN3A2, C10orf62, C1orf198, CACNA1E, CACNA1H, CACNA2D3, CADPS, CALM2, CAPN2, CCDC171, CCDC186, CCDC85A, CCHCR1, CD163L1, CD83, CD93, CDH11, CDH12,
CDH13, CDH19, CDH8, CDH9, CENPC, CERS6, CFAP46, CFAP91, CFAP95, CHEK2, CHST1, CILP, CLCN5, CLEC14A, CLK2, CLXN, CNTN5, COBL, COG6, COL21A1, COL6A3, COPS4, CPXCR1, CRACDL, CRHR1,
CSMD1, CT83, CTNNA3, CTNND2, CXCL12, CXXC4, CYLC1, CYRIA, DAB2, DAO, DCAF12L2, DCBLD2, DENND4C, DEPDC1, DGAT2L6, DGKB, DHX40, DHX57, DIAPH2, DIS3, DLGAP1, DMAC1, DMD, DMGDH, DMP1,
DMRTA1, DNAJC12, DNAJC15, DNAJC16, DNMT1, DOC2A, DOCK2, DPT, DSCAM, DTNBP1, DUSP5, DYRK4, EAF1, EML5, ENPP3, EPG5, ERC2, ERICH1, ETV1, EVA1A, EVX1, EWSR1, EYA4, EYS, FAM184A,
FAM3C, FAM47B, FAM9A, FBLN1, FBXO34, FCGR3B, FHOD3, FSIP1, FSTL1, FSTL5, FTO, FUT8, GAB4, GABRG3, GADD45A, GADL1, GALNT13, GALNT17, GALNTL6, GASK1B, GBE1, GFI1B, GLO1, GPATCH2L, GPC3,
GPC6, GPR22, GRIA2, GRIK2, GRIN2B, GRM3, GSG1L, HAS2, HDAC4, HDAC6, HDX, HHIP, HMGN5, HS3ST4, HTR1B, ICE1, ID2, IFNA5, IGFBP7, IL1RAPL1, IL2RB, INSIG2, ITGA4, ITGAL, ITGAM,
KAZN, KCND3, KCNIP4, KCNJ2, KCNJ3, KCNMB2, KCNQ5, KCNT2, KCTD1, KIAA1217, KIF18B, KIRREL3, KLHL25, LCORL, LHFPL3, LHX3, LHX5, LINC01100, LINC01599, LIPK, LMBR1, LMX1B, LRFN5, LRIG2, LRRN1,
LRRTM3, LY86, MAOA, MAP4K3, MAPRE3, MARCHF1, MBNL3, MED13L, MEMO1, MEOX2, MIDEAS, MINAR1, MOCS1, MON2, MOSPD2, MREG, MRGBP, MS4A13, MSX2, MTM1, MTX2, MTX3, MYBPHL, MYCBP2, MYO16,
MYT1L, NABP1, NCAM2, NCOR2, NDST4, NDUFS1, NEBL, NEDD1, NEK10, NELL1, NEUROG1, NFIB, NKAIN2, NKRF, NOS3, NOVA1, NPAS3, NPC1, NRDC, NRXN3, NSUN3, NTRK3, NUDT7, NUPR2, NXPH1,
ONECUT1, PAPPA2, PATZ1, PCDH15, PCDH19, PCDH9, PCDHB1, PDE1A, PDE2A, PDE3A, PDGFD, PHLPP2, PID1, PIEZO2, PITPNB, PKD1L1-AS1, PKDCC, PLCB1, PLCL2, PLEKHA2, PLGRKT, PNPLA4, PPARGC1A, PPIG, PPP1R14C,
PRKCI, PRKN, PRNP, PRRC1, PRRC2B, PSD3, PTCHD1, PTER, PTPRN2, PTPRT, PYDC2, RALYL, RAP1B, RBAK-RBAKDN, RBFOX1, RBM24, RBMS3, RBPJ, RGMB, RGS2, RIMS1, RIN3, RNF220, RNGTT, ROBO1,
RPL38, RTTN, RXFP2, SACK1B, SATB2, SCAMP1, SCML1, SCNN1B, SDC2, SDHAF3, SEMA3D, SEMA6A, SERPINB12, SF3B5, SFRP2, SFSWAP, SGCZ, SGK1, SH3TC2, SIX3, SLAIN1, SLC18A1, SLC1A4, SLC25A30, SLC4A7,
SLC5A11, SLCO1A2, SLIT2, SLITRK1, SLITRK5, SMOC1, SNAP91, SNCAIP, SNX20, SORCS1, SOX1, SOX2, SOX7, SPANXN1, SPATA18, SPATS1, SPMIP10, SPNS1, SPO11, SPOPL, SPP2, SPRR2B, SREK1, SRRM4, SSBP3,
STAU1, STAU2, STX16, SV2C, SWAP70, TAFA5, TAPT1, TBL1XR1, TBX21, TCERG1L, TCF7L2, TDRD3, TENT4A, TGFBR2, TJP1, TMCO5A, TMEFF2, TMEM154, TMPRSS15, TMTC1, TMX3, TNFRSF21, TNFSF18, TRABD2B, TRIM24,
TRIM9, TRPM3, TTLL9, TYW1, UBD, UBE2V2, UGGT2, UQCRFS1, USP9X, UST, VIPAS39, VIPR1, VKORC1L1, VOPP1, VPS41, VRK1, VWA5B2, WDFY4, WIPF3, XIRP2, XRN1, ZBTB7A, ZC3H3, ZFAT, ZIC3,
ZMYND11, ZNF184, ZNF254, ZNF280D, ZNF311, ZNF385B, ZNF599, ZNF675, ZNF85, ZPBP, ZSCAN9
